Organism: Homo sapiens
Source: CellMarker 2.0
Tissue: Embryo
Condition: normal

Marker genes (4):
- Brachyury: experiment (PMID 34848733)
- GATA6 (GATA binding protein 6): experiment (PMID 34848733)
- GBX2 (gastrulation brain homeobox 2): experiment (PMID 34848733)
- SOX2 (SRY-box transcription factor 2): experiment (PMID 33206048)

Cell type: Ectodermal cell, Embryo
Cell Ontology: CL:0000221
Papers: High-resolution transcriptional and morphogenetic profiling of cells from micropatterned human ESC gastruloid cultures. eLife 2020 (PMID 33206048) | Loss of PRC7 subunits primes lineage choice during exit of pluripotency. Nature communications 2021 (PMID 34848733)
